neurodevelopmental disorder with dysmorphic facies and thin corpus callosum
Xenopus tropicalis, Alliance of Genome Resources disease annotations

An autosomal dominant intellectual developmental disorder characterized by global developmental delay, impaired intellectual development with poor or absent speech and language, dysmorphic facial features, and corpus callosum abnormalities that has material basis in heterozygous mutation in the SUPT16H gene on chromosome 14q11.2.

Identifier: DOID:0070469
Synonyms: NEDDFAC; SUPT16H-RELATED CONDITION
Parent terms: is a autosomal dominant intellectual developmental disorder; is a Facies; is a Agenesis of Corpus Callosum
Evidence codes: IEA electronic annotation

Associated genes (1):
- supt16h (SPT16 homolog, facilitates chromatin remodeling subunit): implicated via orthology, IEA based on SUPT16H (Hsa), dre4 (Dme)
